# signal sequence binding (GO:0005048)

Organism: Mus musculus
Source: miEAA, GO Annotations indirect mature

microRNAs (2):
- mmu-miR-30e-5p
- mmu-miR-34b-5p
